Organism: Homo sapiens
Source: Harmonizome dataset GeneRIF Biological Term Annotations
Set type: biological term
Association: gene-biological term associations from literature-supported statements describing functions of genes
Measurement: association by literature curation

Genes (180):
CCN3, MAPK1, WNT3, CTAG1B, RUNX1, CALB2, COMT, ILF3, SMG1, MYO5A, RNASE2, NRXN1, PATZ1, ITGB1, RAPGEF4, PCSK1, SERPINA1, EWSR1, P2RY2, ABCC4, SSTR2, PPP3CA, PDE4A, WDR62, CASP3,
CACNA1A, UNC13D, PCBP1, ARF6, KCNK9, VAMP3, MTOR, VTI1B, ICA1, SRSF3, KCNB1, MIR7-1, DPP6, VSNL1, IAPP, CYBA, RPS6KA3, RNASE3, IQGAP1, NLRP1, PRF1, CYBB, NFKB1, SOCS3, RAB3A,
CAPRIN1, CST3, STXBP3, CPA3, CASP1, KCNK3, OPA1, GABRA6, PLA2G2A, OGFOD1, IDO1, KIT, EIF4EBP2, EIF2AK2, SHH, HNRNPA2B1, CAV3, LILRA2, NFIA, ADAR, F2RL3, LAMP1, FLI1, PKD2, ITGB3,
STOM, ELANE, TIA1, GATA1, AZU1, PRG2, SMN1, ITGA2B, P2RX1, RAB8A, RAP1GAP2, PARD6A, NUMA1, IL1B, SLC30A4, MGAM, COLEC12, PRTN3, EPX, VAMP7, G3BP1, PRKCA, SYNE1, MYH9, SLPI,
EIF2A, YWHAZ, STX11, MAEL, MAPK8, EIF2S1, SAMD4A, ADRA2A, GZMA, EIF4EBP1, INS, CYTH2, B3GAT1, FASLG, ILK, HSPB2, TNFSF10, SERPINB1, P2RY12, PRKCD, MYO5C, CAV1, WIPF1, IGF2BP1, EIF4E,
FGFR1, RAB27A, AKT1, PYCARD, GDF15, DYRK3, DFFB, WNT3A, RAPGEF3, SPI1, CIC, SRC, LTF, TGFBR2, TDRD7, FCGR3A, ATG16L1, RAB2A, SYTL4, AMIGO2, TNF, PF4, STXBP5, VAMP8, TARDBP,
CAV2, PFN1, RALA, FUS, ORAI1, CD63, KIR2DL2, SNAP23, NECTIN1, RELN, RAC2, TAF15, PRKCE, EPHA4, MAPK3, IL2, CASR, STXBP2, DISC1, RTN4, MAP1LC3A, SYTL1, CEBPE, MAPK14, GZMB,
ILF2, ITGAM, NES, SERPINC1, PPP1R9B

Gene set: granule
